GO term: potassium ion binding
Species: Bos taurus
Database: Gene Ontology annotations
Description: Binding to a potassium ion (K+).
Identifier: GO:0030955
Synonyms: K ion binding
Parent terms: is a alkali metal ion binding
Aspect: molecular function
Evidence codes: IEA electronic annotation; ISS sequence or structural similarity

Genes annotated directly (1):
- ADPRH (ADP-ribosylarginine hydrolase): enables, ISS

Genes annotated directly: enables, IEA (6):
ACAT1, ATP1A2, DRG1, KCNA4, PKLR, PKM
